# negative regulation of synapse assembly

Organism: Rattus norvegicus
Source: Gene Ontology annotations
Aspect: biological process
Evidence codes: IDA direct assay; IEA electronic annotation; IMP mutant phenotype; ISO sequence orthology; ISS sequence or structural similarity

Any process that stops, prevents, or reduces the frequency, rate or extent of synapse assembly, the aggregation, arrangement and bonding together of a set of components to form a synapse.

Genes annotated directly (9):
- Mdga1 (MAM domain containing glycosylphosphatidylinositol anchor 1): involved in, IDA PMID:23358245
- Robo1 (roundabout guidance receptor 1): involved in, IMP PMID:27893610
- Ptk2 (protein tyrosine kinase 2): acts upstream of or within, ISO
- Slit1 (slit guidance ligand 1): involved in, ISS
- Epha7 (Eph receptor A7): involved in, IEA; ISO
- Tlr2 (toll-like receptor 2): involved in, ISO
- Rhoa (ras homolog family member A): involved in, IMP PMID:27893610
- Wnt5a (Wnt family member 5A): involved in, ISO
- Negr1 (neuronal growth regulator 1): involved in, IDA PMID:19711485

Further genes annotated to more specific terms (6):
App, Cbln1, Clstn3, Dkk1, Gsk3b, Ptpn13

Identifier: GO:0051964
Synonyms: down regulation of synapse assembly; down-regulation of synapse assembly; downregulation of synapse assembly; negative regulation of synapse biogenesis; negative regulation of synaptogenesis
Parent terms: is a negative regulation of nervous system development; is a regulation of synapse assembly; is a negative regulation of cell junction assembly; is a negative regulation of synapse organization
Regulates: negatively regulates synapse assembly
Child terms with annotated genes: negative regulation of synaptic assembly at neuromuscular junction (1); negative regulation of excitatory synapse assembly (2); negative regulation of presynapse assembly (2); negative regulation of inhibitory synapse assembly (1)
